Organism: Drosophila melanogaster
Source: Gene Ontology annotations
Aspect: molecular function
Evidence codes: IDA direct assay

Genes annotated directly (1):
- hrm (hermes): enables, IDA PMID:30318245

GO term: pyruvate secondary active transmembrane transporter activity
Enables the transfer of pyruvate from one side of a membrane to the other, up its concentration gradient. The transporter binds the solute and undergoes a series of conformational changes. Transport works equally well in either direction and is driven by a chemiosmotic source of energy. Secondary active transporters include symporters and antiporters.
Identifier: GO:0005477
Parent terms: is a secondary active monocarboxylate transmembrane transporter activity; is a pyruvate transmembrane transporter activity
